CD8+ T cell, Lymphoid tissue
Mus musculus, CellMarker 2.0

Cell Ontology: CL:0000625
Papers: Hedgehog interacting protein–expressing lung fibroblasts suppress lymphocytic inflammation in mice. JCI insight 2021 (PMID 34375314)
Tissue: Lymphoid tissue
Condition: normal

Marker genes (3):
- Cx3cr1 (C-X3-C motif chemokine receptor 1): experiment (PMID 34375314)
- Gzma (granzyme A): experiment (PMID 34375314)
- Tbx21 (T-box 21): experiment (PMID 34375314)
